Organism: Homo sapiens
Source: TFLink, small-scale evidence

Targets (12):
- CCND1 (cyclin D1): inferred by curator [TRRUST]; PMID 29087512, 21474578
- CDKN1B (cyclin dependent kinase inhibitor 1B): inferred by curator [TRRUST]; PMID 29087512, 21474578
- DAPK1 (death associated protein kinase 1): inferred by curator [TRRUST]; PMID 29087512, 17540169
- EGFR (epidermal growth factor receptor): inferred by curator [TRRUST]; PMID 21690342, 29087512
- FGF13 (fibroblast growth factor 13): inferred by curator [TRED]; PMID 17202159
- FGF2 (fibroblast growth factor 2): inferred by curator [TRED, TRRUST]; PMID 17202159, 29087512, 21183939, 8756643
- MMP2 (matrix metallopeptidase 2): inferred by curator [TRRUST]; PMID 29087512, 21183939
- NUDT6 (nudix hydrolase 6): inferred by curator [TRED]; PMID 17202159
- PDGFA (platelet derived growth factor subunit A): inferred by curator [TRRUST]; PMID 29087512, 21183939
- THBS2 (thrombospondin 2): inferred by curator [TRRUST]; PMID 29087512, 21183939
- VEGFA (vascular endothelial growth factor A): inferred by curator [TRRUST]; PMID 29087512, 21183939
- WNT5A (Wnt family member 5A): inferred by curator [TRRUST]; PMID 29087512, 21183939

Transcription factor: HOXB7 (homeobox B7)
